Gene set: trigeminal ganglion development
Species: Danio rerio
Database: FishEnrichr library Phenotype GeneRIF
Set type: genes linked to the term through PubMed papers that mention both

Genes (11):
- ackr3a (atypical chemokine receptor 3a)
- chrna4b (cholinergic receptor, nicotinic, alpha 4b)
- chrna6 (cholinergic receptor, nicotinic, alpha 6)
- cxcl12a (C-X-C motif chemokine ligand 12a)
- gnrh3 (gonadotropin-releasing hormone 3)
- her4.2 (hairy-related 4, tandem duplicate 2)
- irx4a (iroquois homeobox 4a)
- mmp25b (matrix metallopeptidase 25b)
- olfm1a (olfactomedin 1a)
- olfm1b (olfactomedin 1b)
- ptmaa (prothymosin alpha a)
